Organism: Caenorhabditis elegans
Source: WormBase anatomy annotations

Genes expressed here (3):
- efn-2 (Ephrin RBD domain-containing protein): WBPaper00044067
- nlp-8 (SFDRMGGTEFGLM): WBPaper00004975
- pnc-1 (nicotinamidase): WBPaper00045161

Structure: pm6VR
Pharyngeal muscle cell
Identifier: WBbt:0004306
Parent terms: is a pm6
